Organism: Rattus norvegicus
Source: Rat Genome Database disease ontology annotations
Evidence codes: ISO sequence orthology

Genes annotated directly (4):
- Drd4 (dopamine receptor D4): ISO PMID:10402503
- Drd3 (dopamine receptor D3): ISO from CTD PMID:10523822
- Htr2a (5-hydroxytryptamine receptor 2A): ISO PMID:22740152
- Comt (catechol-O-methyltransferase): susceptibility, ISO PMID:24390676

Disease: pathological gambling
An impulse control disorder that involves the uncontrollable impulse to gamble, irrespective of the interference the behaviour has on the individual's life.
Identifier: DOID:12399
Synonyms: compulsive gambling; gambling; pathologic gambling
Parent terms: is a impulse control disorder
